Organism: Xenopus laevis
Source: Gene Ontology annotations
Aspect: molecular function
Evidence codes: IEA electronic annotation

Genes annotated directly (2):
- nr1h4.L (nuclear receptor subfamily 1 group H member 4 L homeolog): enables, IEA
- nr1h5.S (nuclear receptor subfamily 1, group H, member 5 S homeolog): enables, IEA

GO term: bile acid binding
Binding to a bile acid, a steroid carboxylic acids occurring in bile.
Identifier: GO:0032052
Parent terms: is a monocarboxylic acid binding
